IRF1 human tf ARCHS4 coexpression
Homo sapiens, Enrichr library ARCHS4 TFs Coexp

Set type: genes whose expression correlates most with the named gene across public RNA-seq samples
Resource: http://amp.pharm.mssm.edu/archs4

Genes (299):
LGALS9, ABCA7, CCDC88B, PPP1R18, TLR8, RP11-694O4.1, BCL6, RP11-292B8.2, SPI1, CASP4, PTPN6, UBA7, CTSS, TNFSF10, WIPF1, TBC1D10C, SELPLG, RP11-628J14.1, HELZ2, NLRC5, NLRP6, ARHGAP25, PTAFR, TNFRSF14, RIN3,
MAP3K3, PTPRJ, LILRA6, VAV1, LILRA1, LST1, MVP, GIMAP5, CCR3, LCP1, PARP10, XPO6, IGSF6, NCF1C, LRRC25, ARHGAP45, LILRA5, DEF6, ATG16L2, GRK6, ZNF276, GLT1D1, RAC2, FAM78A, SASH3,
TRANK1, TAGAP, FCGR3A, PLD5, TCIRG1, GIMAP1, SSH2, PROK2, RASAL3, P2RY13, NCF2, RNF19B, NLRC4, DDX60L, VNN2, ARHGAP4, STAT6, SELL, ADGRE5, STX11, IKZF1, LAPTM5, CASP1, SIPA1, YPEL3,
FAM107A, ADGRG3, MYO1F, VSIR, IRF2, GRK2, CEACAM3, NCF1B, PRKCD, TMC8, SIGLEC14, NIBAN1, PIK3R5, ZBP1, SLC12A9, C19orf38, NABP1, ITGB2, TLR1, MX2, FGD3, ARHGAP27, GIMAP8, ADCY7, RHOG,
IFITM2, FRAT1, S1PR4, PILRA, FCN1, MOB3A, FGL2, ADGRE1, PRKD2, ADGRE2, ARHGAP9, HCG27, HCLS1, C5AR1, GIMAP4, HCK, VASP, IRF7, RGS14, APOL3, MMP25, MCL1, CLEC7A, ZC3H18, LILRB3,
AQP9, HLA-A, FMNL1, KCNE3, CDC42SE1, NCF1, FOXP1, LRCH4, DOCK8, PREX1, ARRB2, APBB1IP, FYB1, ZDHHC18, RNF166, LILRA2, TYROBP, FFAR2, TYMP, PSTPIP1, LCP2, SHKBP1, R3HDM4, OR52K3P, CYBA,
CXCR2, NBEAL2, RUNX3, RNF149, FCGR3B, TNFAIP2, PARP12, SIGLEC5, MEFV, GSDMD, TGFB1, MYO1G, IRF9, PCDHA5, ARHGEF1, CPPED1, ALOX5, RASGRP2, DTX3L, NCF4, RPS6KA1, GNAI2, DOCK2, STK40, CORO1A,
TLR4, MPEG1, OSCAR, TREM1, SAMD9L, GPSM3, DYSF, PSD4, CXCR1, JAK3, SH3BP1, SBNO2, IL16, RNPEPL1, LRP10, RAB43, SH3BP2, NOD2, RASSF2, IL17RA, AOAH, CFP, AC018755.18, SP110, RNF24,
GBP4, FPR2, RIPOR2, CD300LB, NFAM1, MARCKSL1P2, JAML, DENND3, TAP1, GIMAP1-GIMAP5, ADAM8, STARD5, FLI1, DPEP2, BCL3, CYTH4, PTPRC, TXNIP, HRH2, MYD88, SMAP2, APOL6, APOBEC3A, WAS, HLA-B,
ISG20, ARAP1, TTPAL, TAP2, GBP2, CASP8, ITGAX, PARP14, CD300A, HCAR2, LYN, HLA-C, LIMD2, TLR2, SEMA4D, KIAA0040, TLR6, SECTM1, THEMIS2, PARVG, FGR, CYBC1, SNX20, LILRB2, ARHGAP30,
MXD1, LITAF, TRIM25, EVI2B, TNFRSF10C, ITGAL, SIRPB1, GMIP, STK10, SUN2, EFHD2, TMEM154, COTL1, NCR1, SIRPB2, PLCB2, IL6R, AP5B1, KDM6B, BATF2, CD53, BTN3A1, CFLAR, DOK3, OGFR,
TNFRSF1B, LIMK2, AKNA, RASSF5, CYTH1, BTN3A3, ADGRE3, RASGRP4, ICAM3, CSF2RB, FAM157A, IL10RA, LSP1, ABTB1, BTN3A2, FPR1, CSK, PPM1M, NADK, PIK3CD, RNASET2, STXBP2, GBP5, MNDA
